Organism: Homo sapiens
Source: Enrichr library Cancer Cell Line Encyclopedia
Set type: genes highly expressed in a cancer cell line relative to other lines
Resource: https://portals.broadinstitute.org/ccle/home

Genes (100):
- COL4A6 (collagen type IV alpha 6 chain)
- AQP10 (aquaporin 10)
- PCDHB12 (protocadherin beta 12)
- CDH8 (cadherin 8)
- NSG1 (neuronal vesicle trafficking associated 1)
- PLEKHH2 (pleckstrin homology, MyTH4 and FERM domain containing H2)
- CCDC3 (coiled-coil domain containing 3)
- C7 (complement C7)
- PRIMA1 (proline rich membrane anchor 1)
- ZNF846 (zinc finger protein 846)
- CRLF1 (cytokine receptor like factor 1)
- PCDH20 (protocadherin 20)
- LEFTY1 (left-right determination factor 1)
- KCNJ2 (potassium inwardly rectifying channel subfamily J member 2)
- CALML3 (calmodulin like 3)
- CYP4X1 (cytochrome P450 family 4 subfamily X member 1)
- MIR205 (microRNA 205)
- CHST9 (carbohydrate sulfotransferase 9)
- HTR2C (5-hydroxytryptamine receptor 2C)
- COL4A5 (collagen type IV alpha 5 chain)
- HSD17B3 (hydroxysteroid 17-beta dehydrogenase 3)
- ACKR1 (atypical chemokine receptor 1 (Duffy blood group))
- IFNE (interferon epsilon)
- PCDHB15 (protocadherin beta 15)
- ZNF385D (zinc finger protein 385D)
- HCRTR2 (hypocretin receptor 2)
- SLC26A7 (solute carrier family 26 member 7)
- SLC2A9 (solute carrier family 2 member 9)
- RASSF10 (Ras association domain family member 10)
- LOC441869
- CFHR2 (complement factor H related 2)
- LOC146336
- COL14A1 (collagen type XIV alpha 1 chain)
- FMO3 (flavin containing dimethylaniline monoxygenase 3)
- CEL (carboxyl ester lipase)
- CAPS (calcyphosine)
- PCDHGA10 (protocadherin gamma subfamily A, 10)
- CDH4 (cadherin 4)
- NPFFR1 (neuropeptide FF receptor 1)
- LPAR6 (lysophosphatidic acid receptor 6)
- MAB21L1 (mab-21 like 1)
- TMEM59L (transmembrane protein 59 like)
- ZNF117 (zinc finger protein 117)
- PCAT19 (prostate cancer associated transcript 19)
- SERTM1 (serine rich and transmembrane domain containing 1)
- LRP1B (LDL receptor related protein 1B)
- MMP10 (matrix metallopeptidase 10)
- KLRC3 (killer cell lectin like receptor C3)
- SLC14A1 (solute carrier family 14 member 1 (Kidd blood group))
- MGC12916 (uncharacterized protein MGC12916)
- KCNJ2-AS1 (KCNJ2 antisense RNA 1)
- LOC100506731
- ANO8 (anoctamin 8)
- CDH5 (cadherin 5)
- C6 (complement C6)
- POU5F2 (POU domain class 5, transcription factor 2)
- LOC286059
- LINC00470 (long independently transcribed non-coding RNA 470)
- LOC100507186
- ADRA1D (adrenoceptor alpha 1D)
- VGLL2 (vestigial like family member 2)
- SLITRK6 (SLIT and NTRK like family member 6)
- MIRLET7BHG (MIRLET7B and MIRLET7A3 host gene)
- B4GALNT4 (beta-1,4-N-acetyl-galactosaminyltransferase 4)
- ADAMTS18 (ADAM metallopeptidase with thrombospondin type 1 motif 18)
- KRT75 (keratin 75)
- CADM3 (cell adhesion molecule 3)
- PAX1 (paired box 1)
- LOC100505963
- TP63 (tumor protein p63)
- PCDH7 (protocadherin 7)
- LOC284080
- PLIN4 (perilipin 4)
- LOC100507384 (uncharacterized LOC100507384)
- LINC00261 (long independently transcribed non-coding RNA 261)
- PLEKHG5 (pleckstrin homology and RhoGEF domain containing G5)
- CXCL6 (C-X-C motif chemokine ligand 6)
- DMBT1 (deleted in malignant brain tumors 1)
- IL33 (interleukin 33)
- DMRTA2 (DMRT like family A2)
- SHISA3 (shisa family member 3)
- GRIN2B (glutamate ionotropic receptor NMDA type subunit 2B)
- ZG16B (zymogen granule protein 16B)
- TMC7 (transmembrane channel like 7)
- LAMA1 (laminin subunit alpha 1)
- COL9A3 (collagen type IX alpha 3 chain)
- ZNF208 (zinc finger protein 208)
- ASIC2 (acid sensing ion channel subunit 2)
- SLC27A1 (solute carrier family 27 member 1)
- CX3CL1 (C-X3-C motif chemokine ligand 1)
- CRACR2B (calcium release activated channel regulator 2B)
- LOC100505540
- PLXDC2 (plexin domain containing 2)
- LOC285419
- SEMA3F (semaphorin 3F)
- LOC284837
- SLC4A11 (solute carrier family 4 member 11)
- ADGRL3 (adhesion G protein-coupled receptor L3)
- PALMD (palmdelphin)
- XK (X-linked Kx blood group antigen, Kell and VPS13A binding protein)

Set: ONS76 CENTRAL NERVOUS SYSTEM
